Organism: Homo sapiens
Source: Probes & Drugs

Targets (16):
- ACHE (acetylcholinesterase (Yt blood group)): activator
- ADH7 (alcohol dehydrogenase 7 (class IV), mu or sigma polypeptide): substrate
- ALDH1A1 (aldehyde dehydrogenase 1 family member A1): biochemical pActivity 4.5
- CACNA1C (calcium voltage-gated channel subunit alpha1 C): inhibitor
- CACNA1D (calcium voltage-gated channel subunit alpha1 D): inhibitor
- CACNA1S (calcium voltage-gated channel subunit alpha1 S): inhibitor
- CACNB1 (calcium voltage-gated channel auxiliary subunit beta 1): inhibitor
- GABRA1 (gamma-aminobutyric acid type A receptor subunit alpha1): agonist
- GLRA1 (glycine receptor alpha 1): agonist
- GLRA2 (glycine receptor alpha 2): agonist
- GRIN3A (glutamate ionotropic receptor NMDA type subunit 3A): antagonist
- HTR3A (5-hydroxytryptamine receptor 3A): allosteric modulator
- KCNJ3 (potassium inwardly rectifying channel subfamily J member 3): agonist
- KCNJ5 (potassium inwardly rectifying channel subfamily J member 5): activator
- TRPV6 (transient receptor potential cation channel subfamily V member 6): activator
- TSHR (thyroid stimulating hormone receptor): biochemical pActivity 7.5

Compound: ethanol
